# developmental and epileptic encephalopathy 14

Organism: Xenopus tropicalis
Source: Alliance of Genome Resources disease annotations
Evidence codes: IEA electronic annotation

A developmental and epileptic encephalopathy characterized by refractory focal seizures developing by 6 months of age and arrest of psychomotor development that has material basis in heterozygous mutation in the KCNT1 gene on chromosome 9q34.

Associated genes (1):
- kcnt1 (potassium channel, sodium activated subfamily T, member 1): implicated via orthology, IEA based on KCNT1 (Hsa), Kcnt1 (Mmu)

Identifier: DOID:0080439
Synonyms: DEE14; early infantile epileptic encephalopathy 14; EIEE14; malignant migrating partial seizures of infancy; MMPSI
Parent terms: is a early infantile epileptic encephalopathy; is a autosomal dominant disease; is a developmental and epileptic encephalopathy
